FENOPROFEN
Homo sapiens, Harmonizome dataset DGIdb Drug Targets 2026

Propanoic acid in which one of the hydrogens at position 2 is substituted by a 3-phenoxyphenyl group. A non-steroidal anti-inflammatory drug, the dihydrate form of the calcium salt is used for the management of mild to moderate pain and for the relief of pain and inflammation associated with disorders such as arthritis. It is pharmacologically similar to aspirin, but causes less gastrointestinal bleeding. (Chemical Entities of Biological Interest Ontology, CHEBI_5004)

Link: https://dgidb.org/results?searchType=drug&searchTerms=FENOPROFEN
Set type: drug
Association: protein-drug associations by data aggregation and curation
Measurement: association by data aggregation

Genes (4):
- SLC5A8 (solute carrier family 5 member 8)
- COX8A (cytochrome c oxidase subunit 8A)
- PTGS1 (prostaglandin-endoperoxide synthase 1)
- PTGS2 (prostaglandin-endoperoxide synthase 2)
